Organism: Homo sapiens
Source: Alliance of Genome Resources disease annotations
Evidence codes: IAGP association of genotype and phenotype; IEP expression pattern

Associated genes (5):
- CRP (C-reactive protein): marker, IEP PMID:2859021
- HFE (homeostatic iron regulator): implicated, IAGP PMID:30657865
- MBL2 (mannose binding lectin 2): implicated, IAGP PMID:12375325
- MMP3 (matrix metallopeptidase 3): marker, IEP PMID:11796404
- PECAM1 (platelet and endothelial cell adhesion molecule 1): marker, IEP PMID:22211720

Shown not to apply (1):
- CRH (corticotropin releasing hormone): not implicated, IAGP PMID:12051390

Disease: polymyalgia rheumatica
A collagen disease that is characterized by pain, stiffness, and tenderness of the proximal muscle groups including the shoulder, pelvic girdle and the neck.
Identifier: DOID:853
Synonyms: Forestier Certonciny Syndrome; Peri-Extra-Articular Rheumatism; Rhizomelic Pseudopolyarthritides; Rhizomelic Pseudopolyarthritis
Parent terms: is a rheumatic disease; is a myopathy; is a primary immunodeficiency disease; is a collagen disease
